PDZ binding kinase (PBK)
Therapeutic Target Database, literature-reported target

Gene: PBK
Synonyms: TOPK; T-LAK cell-originated protein kinase; Spermatogenesis-related protein kinase; SPK protein; PDZ-binding kinase; Nori-3; MAPKK-like protein kinase; Lymphokine-activated killer T-cell-originated protein kinase; Cancer/testis antigen 84; CT84
Class: Kinase
EC number: EC 2.7.12.2
Function: Seems to be active only in mitosis. May also play a role in the activation of lymphoid cells. When phosphorylated, forms a complex with TP53, leading to TP53 destabilization and attenuation of G2/M checkpoint during doxorubicin-induced DNA damage. Phosphorylates MAP kinase p38.

Drugs by highest clinical status
Investigative: HITOPK-032 (inhibitor); OTS964 (inhibitor)
